Organism: Mus musculus
Source: MSigDB 2026.2.Mm, GO biological process

Members (10):
Akr1c18, Ar, Elk1, Mup1, Mup11, Ncf1, Rnf4, Sirt1, Slc39a9, Spp1

Gene list: GOBP_CELLULAR_RESPONSE_TO_TESTOSTERONE_STIMULUS
cellular response to testosterone stimulus
Exact source: GO:0071394
